Disease: autosomal recessive nonsyndromic deafness 111
Species: Xenopus tropicalis
Database: Alliance of Genome Resources disease annotations
Description: An autosomal recessive nonsyndromic deafness characterized by early-onset, moderate to severe sensorineural hearing loss with no vestibular involvement that has material basis in homozygous or compound heterozygous mutation in the MPZL2 gene on chromosome 11q23.33.
Identifier: DOID:0111640
Synonyms: autosomal recessive deafness 111; DFNB111; HEARING LOSS, AUTOSOMAL RECESSIVE 111; MPZL2-related condition
Parent terms: is a autosomal recessive nonsyndromic deafness
Evidence codes: IEA electronic annotation

Associated genes (1):
- mpzl2 (myelin protein zero-like 2): implicated via orthology, IEA based on MPZL2 (Hsa), Mpzl2 (Mmu)
